estrogen metabolic process
Mus musculus, Gene Ontology annotations

The chemical reactions and pathways involving estrogens, C18 steroid hormones that can stimulate the development of female sexual characteristics. Also found in plants.

Identifier: GO:0008210
Synonyms: estrogen metabolism; oestrogen metabolic process; oestrogen metabolism
Parent terms: is a steroid metabolic process; is a hormone metabolic process
Child terms with annotated genes: estrogen biosynthetic process (13); estrogen catabolic process (2)
Aspect: biological process
Evidence codes: IBA biological aspect of ancestor; IDA direct assay; IEA electronic annotation; IGI genetic interaction; IMP mutant phenotype; ISO sequence orthology; ISS sequence or structural similarity

Genes annotated directly (17):
- Ugt1a7c (UDP glucuronosyltransferase 1 family, polypeptide A7C): involved in, ISS; IBA
- Sult1e1 (sulfotransferase family 1E, member 1): acts upstream of or within, IMP PMID:15685171 | involved in, IDA PMID:9765259; ISO
- Gulp1 (GULP, engulfment adaptor PTB domain containing 1): acts upstream of or within, IMP PMID:36870066
- Hsd17b4 (hydroxysteroid (17-beta) dehydrogenase 4): involved in, IEA; ISO
- Hsd17b8 (hydroxysteroid 17-beta dehydrogenase 8): acts upstream of or within, IDA PMID:9712896 | involved in, IEA
- Cyp1b1 (cytochrome P450, family 1, subfamily b, polypeptide 1): involved in, IDA PMID:23821647; IBA; ISO; IEA
- Ugt1a1 (UDP glucuronosyltransferase 1 family, polypeptide A1): involved in, ISS; IBA; IEA; ISO
- Tiparp (TCDD-inducible poly(ADP-ribose) polymerase): acts upstream of or within, IMP PMID:19056881
- Ugt2b5 (UDP glucuronosyltransferase 2 family, polypeptide B5): involved in, ISS
- Cyp1a2 (cytochrome P450, family 1, subfamily a, polypeptide 2): involved in, ISS; IBA; IEA; ISO
- Sgpl1 (sphingosine phosphate lyase 1): acts upstream of or within, IMP PMID:19056881
- Schip1 (schwannomin interacting protein 1): acts upstream of or within, IGI with Pdgfra PMID:19056881
- Pdgfra (platelet derived growth factor receptor, alpha polypeptide): acts upstream of or within, IGI with 2610005L07Rik PMID:19056881
- Plekha1 (pleckstrin homology domain containing A1): acts upstream of or within, IGI with Pdgfra PMID:19056881
- Chst10 (carbohydrate sulfotransferase 10): involved in, IEA; ISO
- Cyp1a1 (cytochrome P450, family 1, subfamily a, polypeptide 1): involved in, ISS; IBA; IEA; ISO
- Hsd17b10 (hydroxysteroid (17-beta) dehydrogenase 10): involved in, ISS; IBA; ISO

Genes annotated directly: involved in, ISO (15):
Comt, Cyp3a11, Cyp2c67, Cyp2c54, Ugt2b34, Ugt2b1, Cyp2c68, Cyp3a41a, Cyp2c69, Sult1a1, Cyp3a16, Cyp2c65, Cyp3a44, Cyp2c40, Cyp2c66

Genes annotated directly: involved in, IBA (5):
- Ugt1a2 (UDP glucuronosyltransferase 1 family, polypeptide A2)
- Ugt1a6a (UDP glucuronosyltransferase 1 family, polypeptide A6A)
- Ugt1a6b (UDP glucuronosyltransferase 1 family, polypeptide A6B)
- Ugt1a8 (UDP glucuronosyltransferase 1 family, polypeptide A8)
- Ugt1a9 (UDP glucuronosyltransferase 1 family, polypeptide A9)

Further genes annotated to more specific terms (12):
Akr1c6, Bmpr1b, Cyp19a1, Dhrs11, Gm2044, Hsd17b1, Hsd17b12, Hsd17b2, Hsd17b6, Hsd17b7, Rdh8, Star
